Organism: Homo sapiens
Source: Enrichr library Rare Diseases AutoRIF ARCHS4 Predictions
Set type: genes associated with a disease
Resource: https://amp.pharm.mssm.edu/geneshot/

Genes (200):
KIF21A, FRK, CFAP46, ITSN1, PLEKHA5, PPIL6, TCTN1, FAM227A, RPAP2, MPDZ, IFT140, CFAP91, XRCC2, EPB41L4A, DCDC1, TEKT1, IFT172, SEPTIN11, ASB3, ENAH, NF1, PTPN13, FER, EFCAB12, FSIP2,
TNFRSF19, MYEF2, TMEM212, NOPCHAP1, CACHD1, DNAH9, DENND2B, CCDC30, CEP112, ARMC3, DNAH7, CEP126, CETN2, ZNF704, ABI2, TMEM232, UGGT2, CDHR3, IL17RD, TEAD1, SANBR, ODAD2, ZNF462, CBX5, TUSC3,
STK33, CIMAP3, TMEM67, CAPSL, CFAP206, IFT38, ALDH7A1, PTPRG, DZIP1, HYDIN, DNAH11, FBXL2, ARMC9, LRTOMT, SPAG6, CPLANE1, BOC, EFCAB6, CHD7, REV3L, TCTN2, DOCK7, SPAG17, IFT81, TPPP3,
SPATA6, CFAP221, SPEF2, SHROOM3, CFAP54, BMPR1A, FHAD1, KIAA2012, MOK, MYH10, DNAH12, MID1, ATP9B, LRP6, MCF2L2, PTK2, ODF2L, FAM229B, ORC4, VWA3B, SAXO2, TENM4, DNAL1, EML1, SPATA6L,
RSPH4A, NINL, CC2D2A, KCNE4, ZNF471, C6orf118, SLIT2, CLXN, DNAJC10, WDR19, VWA3A, CEP89, KIAA1328, TOGARAM2, CFAP263, CFAP126, MLF1, DZIP1L, CFAP69, COL4A5, ZNF621, DRC3, ZNF532, TMEM231, TEX9,
NWD1, CCDC122, C2orf81, FANK1, ZBBX, ARHGAP28, INTU, CIBAR2, RFX3, DST, DNAH2, CDH2, ADGRA3, GLI3, EFHC1, NEDD4, PCM1, PHIP, RPGRIP1L, WTIP, ADGB, PCNX4, CFAP70, CFAP44, CDON,
ZBTB20, SBF2, CSPG4P12, TSPAN19, FAM241A, TMEM98, DNALI1, SPA17, AFDN, TTLL9, NAV2, RCN2, APBB2, SPATA18, ADAMTSL3, ZFHX4, CFAP52, DYNC2H1, CDKL5, DNAH10, ZMYND10, FAM228B, FZD3, ARHGAP5, CFAP43,
LRRIQ1, NPHP1, DNAAF1, CHST6, SRGAP3, CCDC146, FTO, DNAI1, CLN5, MAGI1, DNAH6, KATNAL1, MDH1B, SPATA17, SPAG16, HACD3, DRC1, IFT22, ASTN2, ZKSCAN1, CCDC40, CFAP65, NEK10, DNAH3, TSPAN6

Gene set: Polydactyly
